positive regulation of branching involved in ureteric bud morphogenesis (GO:0090190)
Mus musculus, miEAA, GO Annotations indirect mature

microRNAs (86):
mmu-miR-106a-5p mmu-miR-106b-5p mmu-miR-1187 mmu-miR-1192 mmu-miR-124-3p mmu-miR-124-5p mmu-miR-125b-5p mmu-miR-126a-3p mmu-miR-129-5p mmu-miR-130b-3p mmu-miR-145a-5p mmu-miR-146a-5p mmu-miR-149-5p mmu-miR-150-5p mmu-miR-15a-5p mmu-miR-16-5p mmu-miR-17-3p mmu-miR-17-5p mmu-miR-181b-5p mmu-miR-1928 mmu-miR-1962 mmu-miR-200c-3p mmu-miR-202-3p mmu-miR-202-5p mmu-miR-204-5p
mmu-miR-20a-5p mmu-miR-20b-5p mmu-miR-221-3p mmu-miR-222-3p mmu-miR-26a-5p mmu-miR-297a-5p mmu-miR-297b-5p mmu-miR-297c-5p mmu-miR-29b-2-5p mmu-miR-29b-3p mmu-miR-3065-5p mmu-miR-3072-3p mmu-miR-3082-5p mmu-miR-30a-5p mmu-miR-30b-5p mmu-miR-30c-5p mmu-miR-30d-5p mmu-miR-30e-5p mmu-miR-324-5p mmu-miR-326-3p mmu-miR-329-3p mmu-miR-335-3p mmu-miR-340-5p mmu-miR-343 mmu-miR-344g-3p
mmu-miR-3470a mmu-miR-3473c mmu-miR-34b-5p mmu-miR-362-3p mmu-miR-370-3p mmu-miR-381-3p mmu-miR-384-5p mmu-miR-3966 mmu-miR-466a-5p mmu-miR-466d-5p mmu-miR-466e-5p mmu-miR-466f-3p mmu-miR-466h-5p mmu-miR-466i-3p mmu-miR-466i-5p mmu-miR-466j mmu-miR-466k mmu-miR-466l-5p mmu-miR-466m-5p mmu-miR-466n-5p mmu-miR-466p-5p mmu-miR-485-5p mmu-miR-495-3p mmu-miR-499-5p mmu-miR-5125
mmu-miR-539-3p mmu-miR-540-3p mmu-miR-543-3p mmu-miR-665-3p mmu-miR-669m-5p mmu-miR-694 mmu-miR-712-5p mmu-miR-759 mmu-miR-760-3p mmu-miR-879-5p mmu-miR-93-5p
